# RPS12

Organism: Homo sapiens
Source: miEAA, NPInter precursor

microRNAs (2):
hsa-mir-30c-1, hsa-mir-320a
